microRNA set: DNA Replication
Species: Homo sapiens
Database: miEAA, miRPathDB WikiPathways mature

microRNAs (20):
- hsa-miR-1-3p
- hsa-miR-1251-5p
- hsa-miR-145-5p
- hsa-miR-193b-3p
- hsa-miR-215-5p
- hsa-miR-222-3p
- hsa-miR-24-3p
- hsa-miR-30a-5p
- hsa-miR-34a-5p
- hsa-miR-3945
- hsa-miR-4253
- hsa-miR-4649-5p
- hsa-miR-5092
- hsa-miR-517-5p
- hsa-miR-5197-5p
- hsa-miR-5580-5p
- hsa-miR-615-3p
- hsa-miR-6729-5p
- hsa-miR-6862-5p
- hsa-miR-885-5p
